Relations of Homo sapiens CACNA2D3 in MSigDB transcription factor motif sets, through Pathway Commons

CACNA2D3 has its expression controlled by ATP12A; CBFA2T2; CBFA2T3; CEBPA; CEBPD; CUX1; FOXA1; FOXL1; FOXO4; GATA1; GATA6; HLF; HNF4A; IRF7; LEF1; LMO2; MEF2A; MIF; MYOD1; NF1; NKX2-1; ONECUT1; PAX2; PAX4; PBX1.
CACNA2D3 has its expression controlled by PITX2; POU2F1; POU3F1; POU6F1; REPIN1; RFX1; RUNX2; SREBF1; STAT5A; STAT6; TCF3; VSX1; YY1; ZBTB18; ZEB1; ZHX2.